Organism: Danio rerio
Source: FishEnrichr library Anatomy GeneRIF
Set type: genes linked to the term through PubMed papers that mention both

Genes (111):
- fzd7b (frizzled class receptor 7b)
- cnr1 (cannabinoid receptor 1)
- sulf1 (sulfatase 1)
- tjp3 (tight junction protein 3)
- bmp4 (bone morphogenetic protein 4)
- clocka (clock circadian regulator a)
- egfl7 (EGF like domain multiple 7)
- eaf1 (ELL associated factor 1)
- fgf16 (fibroblast growth factor 16)
- foxa2 (forkhead box A2)
- lbx2 (ladybird homeobox 2)
- irf6 (interferon regulatory factor 6)
- fgf24 (fibroblast growth factor 24)
- brd2a (bromodomain containing 2a)
- epb41l5 (erythrocyte membrane protein band 4.1 like 5)
- lef1 (lymphoid enhancer binding factor 1)
- frem1a (Fras1 related extracellular matrix 1a)
- lama1 (laminin subunit alpha 1)
- fhl1b (four and a half LIM domains 1b)
- vsx1 (visual system homeobox 1 homolog, chx10-like)
- mib1 (MIB E3 ubiquitin protein ligase 1)
- znfl1 (zinc finger-like gene 1)
- mmp15a (matrix metallopeptidase 15a)
- snai1a (snail family zinc finger 1a)
- sox6 (SRY-box transcription factor 6)
- hand2 (heart and neural crest derivatives expressed 2)
- neurog1 (neurogenin 1)
- akt1 (AKT serine/threonine kinase 1)
- gata1a (GATA binding protein 1a)
- shha (sonic hedgehog signaling molecule a)
- stat3 (signal transducer and activator of transcription 3 (acute-phase response factor))
- col2a1a (collagen, type II, alpha 1a)
- vangl2 (VANGL planar cell polarity protein 2)
- frem2a (FRAS1 related extracellular matrix 2a)
- pdgfra (platelet-derived growth factor receptor, alpha polypeptide)
- efemp2a (EGF-like fibulin extracellular matrix protein 2a)
- ogg1 (8-oxoguanine DNA glycosylase)
- vegfc (vascular endothelial growth factor c)
- bmp5 (bone morphogenetic protein 5)
- pou5f3 (POU domain, class 5, transcription factor 3)
- map1b (microtubule-associated protein 1B)
- twist3 (twist3)
- desi2 (desumoylating isopeptidase 2)
- her1 (hairy-related 1)
- tdgf1 (teratocarcinoma-derived growth factor 1)
- tjp2b (tight junction protein 2b (zona occludens 2))
- scube3 (signal peptide, CUB domain, EGF-like 3)
- fras1 (Fraser extracellular matrix complex subunit 1)
- cdkl1 (cyclin dependent kinase like 1 (CDC2 related kinase))
- sox3 (SRY-box transcription factor 3)
- sox21a (SRY-box transcription factor 21a)
- bptf (bromodomain PHD finger transcription factor)
- dcaf7 (ddb1 and cul4 associated factor 7)
- frem2b (FRAS1 related extracellular matrix 2b)
- akap12b (A-kinase anchoring protein 12b)
- aldh1a2 (aldehyde dehydrogenase 1 family, member A2)
- mmp15b (matrix metallopeptidase 15b)
- frem3 (Fras1 related extracellular matrix 3)
- dmd (dystrophin)
- smad2 (SMAD family member 2)
- fgf1a (fibroblast growth factor 1a)
- pth1r (parathyroid hormone 1 receptor)
- hoxb1b (homeobox B1b)
- gfap (glial fibrillary acidic protein)
- eaf2 (ELL associated factor 2)
- foxa3 (forkhead box A3)
- smad3a (SMAD family member 3a)
- pthlha (parathyroid hormone-like hormone a)
- gpc4 (glypican 4)
- pak2a (p21 protein (Cdc42/Rac)-activated kinase 2a)
- tjp1a (tight junction protein 1a)
- klf17 (KLF transcription factor 17)
- msgn1 (mesogenin 1)
- snai1b (snail family zinc finger 1b)
- frem1b (Fras1 related extracellular matrix 1b)
- foxi1 (forkhead box i1)
- diaph2 (diaphanous related formin 2)
- pdlim7 (PDZ and LIM domain 7)
- sox2 (SRY-box transcription factor 2)
- hnf1ba (HNF1 homeobox Ba)
- nanog (nanog homeobox)
- cnr2 (cannabinoid receptor 2)
- chrd (chordin)
- apela (apelin receptor early endogenous ligand)
- vegfaa (vascular endothelial growth factor Aa)
- wnt4 (wingless-type MMTV integration site family, member 4)
- foxe3 (forkhead box E3)
- mpx (myeloid-specific peroxidase)
- enc3 (ectodermal-neural cortex 3)
- nr3c1 (nuclear receptor subfamily 3, group C, member 1 (glucocorticoid receptor))
- tgfb2 (transforming growth factor, beta 2)
- ripply1 (ripply transcriptional repressor 1)
- ccdc80 (coiled-coil domain containing 80)
- notch1a (notch receptor 1a)
- arl6ip1 (ARL6 interacting reticulophagy regulator 1)
- s1pr2 (sphingosine-1-phosphate receptor 2)
- ephb4a (eph receptor B4a)
- tbxta (T-box transcription factor Ta)
- bmper (BMP binding endothelial regulator)
- prdm5 (PR domain containing 5)
- nomo (nodal modulator)
- smoc2 (SPARC related modular calcium binding 2)
- rnf111 (ring finger protein 111)
- appa (amyloid beta precursor protein a)
- dtnba (dystrobrevin, beta a)
- dyrk2 (dual specificity tyrosine phosphorylation regulated kinase 2)
- fgf3 (fibroblast growth factor 3)
- dkk1b (dickkopf WNT signaling pathway inhibitor 1b)
- hapln1a (hyaluronan and proteoglycan link protein 1a)
- appb (amyloid beta precursor protein b)
- bhlha15 (basic helix-loop-helix family, member a15)

Gene set: primary germ layer
